Organism: Homo sapiens
Source: DGIdb

Targets (9):
- ADAM17 (ADAM metallopeptidase domain 17): DTC
- ADAMTSL4-AS1 (ADAMTSL4 antisense RNA 1): DTC
- ALDH1A1 (aldehyde dehydrogenase 1 family member A1): DTC
- BAZ2B (bromodomain adjacent to zinc finger domain 2B): DTC
- HSP90AA1 (heat shock protein 90 alpha family class A member 1): DTC
- KDM4A (lysine demethylase 4A): DTC
- PIP4K2A (phosphatidylinositol-5-phosphate 4-kinase type 2 alpha): DTC
- PLK1 (polo like kinase 1): DTC
- VDR (vitamin D receptor): DTC

Compound: CB7969312
